Organism: Candida parapsilosis CDC317
Source: Gene Ontology annotations
Aspect: biological process
Evidence codes: IEA electronic annotation

Genes annotated directly: acts upstream of or within, IEA (7):
- DBR1 (RNA lariat debranching enzyme)
- SNP3 (Sm-like protein)
- SSU72 (RNA polymerase II subunit A C-terminal domain phosphatase)
- PAN3 (Pan3p)
- CPAR2_210280 (uncharacterized protein)
- IRE1 (bifunctional endoribonuclease/protein kinase)
- CPAR2_209560 (uncharacterized protein)

Further genes annotated to more specific terms (31):
CPAR2_209180 CPAR2_102650 CPAR2_104700 CPAR2_201220 CPAR2_212240 PRP3 CPAR2_501980 CPAR2_212050 CPAR2_108080 CPAR2_206060 PRP8 CPAR2_504160 CPAR2_602800 CPAR2_403050 CPAR2_105570 SWD3 PRP45 CPAR2_807940 CPAR2_303370 SMD3 CPAR2_800870 CPAR2_501120 CPAR2_207820 CPAR2_303140 ISY1
CPAR2_104350 CPAR2_211300 CPAR2_201390 ESS1 CPAR2_104480 SLU7

GO term: mRNA processing
Any process involved in the conversion of a primary mRNA transcript into one or more mature mRNA(s) prior to translation into polypeptide.
Identifier: GO:0006397
Parent terms: is a RNA processing; is a mRNA metabolic process
Child terms with annotated genes: mRNA splicing, via spliceosome (27); mRNA 3'-end processing (5)
